Phenotype: decreased trabecular bone mass
Species: Mus musculus
Database: Mouse Genome Informatics, Mammalian Phenotype annotations of single-gene genotypes
Description: reduced total amount of trabecular bone tissue contained in the skeleton
Identifier: MP:0010873
Synonyms: decreased cancellous bone mass; decreased spongy bone mass; decreased spongy spongiosa mass; decreased spongy substance mass; decreased substantia trabecularis mass
Parent terms: is a decreased bone mass; is a abnormal trabecular bone mass

Genes whose perturbation gives this phenotype (19):
- Mgp (matrix Gla protein): Mgp<tm1Kry>/Mgp<tm1Kry> PMID:23994172
- Zbtb40 (zinc finger and BTB domain containing 40): Zbtb40<em1Clab>/Zbtb40<em1Clab> PMID:32497039
- Spry2 (sprouty RTK signaling antagonist 2): Spry2<tm1.1Mrt>/Spry2<tm1.1Mrt> PMID:34423857
- Cd40 (CD40 antigen): Cd40<tm1Kik>/Cd40<tm1Kik> PMID:17202317
- Cd40lg (CD40 ligand): Cd40lg<tm1Imx>/? PMID:17202317
- Tnfrsf11b (tumor necrosis factor receptor superfamily, member 11b (osteoprotegerin)): Tnfrsf11b<tm1Wss>/Tnfrsf11b<tm1Wss> PMID:9573043
- Nlrp3 (NLR family, pyrin domain containing 3): Nlrp3<tm3.1Hhf>/Nlrp3<+> PMID:22558291
- Itgb2 (integrin beta 2): Itgb2<tm2Bay>/Itgb2<tm2Bay> PMID:16172402
- Tle4 (transducin-like enhancer of split 4): Tle4<tm1.2Dasw>/Tle4<tm1.2Dasw> PMID:25153823
- P3h1 (prolyl 3-hydroxylase 1): P3h1<tm1.1Brle>/P3h1<tm1.1Brle> PMID:24465224
- Cnot3 (CCR4-NOT transcription complex, subunit 3): Cnot3<tm1.1Tya>/Cnot3<+> PMID:24550297
- Lrp5 (low density lipoprotein receptor-related protein 5): Lrp5<tm1Grw>/Lrp5<tm1Grw> PMID:24225945; Lrp5<Gt(OST164883)Lex>/Lrp5<Gt(OST164883)Lex> PMID:17147489
- Cthrc1 (collagen triple helix repeat containing 1): Cthrc1<tm1Haak>/Cthrc1<tm1Haak> PMID:18779865
- Il10 (interleukin 10): Il10<tm1Cgn>/Il10<tm1Cgn> PMID:15362035
- Tmem178 (transmembrane protein 178): Tmem178<tm1Lex>/Tmem178<tm1Lex> PMID:26644563
- Mcph1 (microcephaly, primary autosomal recessive 1): Mcph1<tm1a(EUCOMM)Wtsi>/Mcph1<tm1a(EUCOMM)Wtsi> PMID:24652767
- Pkd1 (polycystin 1, transient receptor potential channel interacting): Pkd1<tm1Shh>/Pkd1<tm1.1Pcha> PMID:23064367
- Nfix (nuclear factor I/X): Nfix<tm1Aes>/Nfix<tm1Aes> PMID:17353270
- Tnni2 (troponin I, skeletal, fast 2): Tnni2<tm1Sgao>/Tnni2<+> PMID:25340332
